Organism: Drosophila melanogaster
Source: Gene Ontology annotations
Aspect: biological process
Evidence codes: IMP mutant phenotype

Genes annotated directly (1):
- Rack1 (Receptor of activated protein kinase C 1): involved in, IMP PMID:25416947

GO term: host-mediated activation of viral genome replication
A process in which a host organism initiates, promotes, or enhances the normal execution of viral genome replication.
Identifier: GO:0044829
Synonyms: positive regulation by host of viral genome replication
Parent terms: is a host-mediated activation of viral process; is a host-mediated perturbation of viral genome replication
